Organism: Aspergillus nidulans FGSC A4
Source: Gene Ontology annotations
Aspect: cellular component
Evidence codes: IDA direct assay; IEA electronic annotation

Genes annotated directly (2):
- kipB (kinesin family protein kipB): located in, IDA PMID:15189985
- klpA: is active in, IEA

GO term: astral microtubule
Any of the spindle microtubules that radiate in all directions from the spindle poles and are thought to contribute to the forces that separate the poles and position them in relation to the rest of the cell.
Identifier: GO:0000235
Parent terms: is a spindle microtubule; is a cytoplasmic microtubule; part of aster
Child terms with annotated genes: mitotic spindle astral microtubule (1)
